Organism: Dictyostelium discoideum
Source: Gene Ontology annotations
Aspect: biological process
Evidence codes: IBA biological aspect of ancestor; IEA electronic annotation

Genes annotated directly (2):
- kynu (L-kynurenine hydrolase): involved in, IEA; IBA
- tdo (tryptophan 2,3-dioxygenase): involved in, IEA; IBA

Genes annotated directly: involved in, IEA (4):
acmsd, kmo, haao, DDB_G0283413

GO term: L-tryptophan catabolic process
The chemical reactions and pathways resulting in the breakdown of L-tryptophan.
Identifier: GO:0006569
Synonyms: tryptophan breakdown; tryptophan catabolism; tryptophan degradation
Parent terms: is a amino acid catabolic process; is a aromatic amino acid catabolic process; is a indole-containing compound catabolic process; is a proteinogenic amino acid catabolic process
